# enlarged aortic valve

Organism: Mus musculus
Source: Mouse Genome Informatics, Mammalian Phenotype annotations of single-gene genotypes

an increase in the total area occupied by the aortic valve

Genes whose perturbation gives this phenotype (8):
- Idua (iduronidase, alpha-L): Idua<tm1Efn>/Idua<tm1Efn> PMID:15979918
- Efnb2 (ephrin B2): Efnb2<tm1Henk>/Efnb2<tm1Henk> PMID:15223333
- Hras (Hras proto-oncogene, GTPase): Hras<tm2Xbr>/Hras<tm2Xbr> PMID:18483625
- Cyp26b1 (cytochrome P450, family 26, subfamily b, polypeptide 1): Cyp26b1<em1Oncl>/Cyp26b1<em1Oncl> PMID:35364055
- Egfr (epidermal growth factor receptor): Egfr<wa2>/Egfr<wa2> PMID:10700187
- Adam17 (a disintegrin and metallopeptidase domain 17): Adam17<tm1Imx>/Adam17<tm1Imx> PMID:12773386; Adam17<woe>/Adam17<woe> PMID:20194968; Adam17<tm1.1Bbl>/Adam17<tm1.1Bbl> PMID:25918388
- Egr2 (early growth response 2): Egr2<tm1Pch>/Egr2<tm1Pch> PMID:25344368
- Hbegf (heparin-binding EGF-like growth factor): Hbegf<tm1Dcl>/Hbegf<tm1Dcl> PMID:12773386; Hbegf<tm1.1Mek>/Hbegf<tm1.1Mek> PMID:12621152

Identifier: MP:0010591
Synonyms: enlarged aortic semi-lunar valve; enlarged aortic semilunar valve; enlarged left semi-lunar valve; enlarged left semilunar valve; enlarged left ventriculoarterial junction; increased aortic valve size
Parent terms: is a abnormal aortic valve morphology; is a enlarged semilunar valve
Child terms with annotated genes: aortic valve hyperplasia (1); aortic valve hypertrophy (1)
